# Sleep Deprivation

Organism: Mus musculus
Source: Rat Genome Database disease ontology annotations
Evidence codes: IEP expression pattern; ISO sequence orthology

The state of being deprived of sleep under experimental conditions, due to life events, or from a wide variety of pathophysiologic causes such as medication effect, chronic illness, psychiatric illness, or sleep disorder.

Genes annotated directly (21):
- Nampt (nicotinamide phosphoribosyltransferase): ISO PMID:28860003
- Mir223 (microRNA 223): ISO PMID:30225174
- Bdnf (brain derived neurotrophic factor): treatment, ISO PMID:25450575
- Ngb (neuroglobin): ISO PMID:23262504
- Npy (neuropeptide Y): ISO PMID:16210372
- Ptgs2 (prostaglandin-endoperoxide synthase 2): IEP PMID:18077435
- Ptgs1 (prostaglandin-endoperoxide synthase 1): ISO from CTD PMID:16343605
- Gsr (glutathione reductase): ISO PMID:21621560
- Jph3 (junctophilin 3): IEP PMID:18077435
- Nrgn (neurogranin): ISO PMID:7583240
- Bace1 (beta-site APP cleaving enzyme 1): ISO PMID:28455102
- Dlat (dihydrolipoamide S-acetyltransferase): ISO PMID:16923172
- Drd1 (dopamine receptor D1): ISO PMID:25433096
- Ctsh (cathepsin H): ISO PMID:17027151
- Crh (corticotropin releasing hormone): ISO PMID:16210372
- Pomc (pro-opiomelanocortin-alpha): ISO PMID:16210372
- Cst3 (cystatin C): ISO PMID:17027151
- Eef2 (eukaryotic translation elongation factor 2): ISO PMID:22917528
- Map2k4 (mitogen-activated protein kinase kinase 4): ISO PMID:23859770
- Grin2b (glutamate receptor, ionotropic, NMDA2B (epsilon 2)): ISO PMID:20237303
- Cttn (cortactin): ISO PMID:16533564

Identifier: DOID:9007980
Synonyms: Insufficient Sleep Syndrome; Insufficient Sleep Syndromes; REM Sleep Deprivation; REM Sleep Deprivations; Sleep Deprivations; Sleep Fragmentation
Parent terms: is a Dyssomnias
